Organism: Escherichia coli K-12
Source: Gene Ontology annotations
Aspect: molecular function
Evidence codes: IDA direct assay; IEA electronic annotation

Genes annotated directly (7):
- bcsA (cellulose synthase catalytic subunit): enables, IEA
- bcsE (c-di-GMP-binding protein BcsE): enables, IDA PMID:24942809; IEA
- bdcA (c-di-GMP-binding biofilm dispersal mediator protein): enables, IDA PMID:21059164
- cobB (CobB-S;protein-lysine deacetylase/desuccinylase/lipoamidase): enables, IDA PMID:31418899
- nfrB (cyclic di-3',5'-guanylate-activated glycosyltransferase): enables, IDA PMID:34903052
- pnp (polynucleotide phosphorylase): enables, IDA PMID:21320509
- ycgR (flagellar brake protein YcgR): enables, IDA PMID:16920715; IEA

GO term: cyclic-di-GMP binding
Binding to cyclic-di-GMP, cyclic dimeric guanosine monophosphate.
Identifier: GO:0035438
Synonyms: 3',5'-cyclic di-GMP binding; c-di-GMP binding; cyclic dinucleotide di-GMP binding
Parent terms: is a cyclic nucleotide binding; is a guanyl ribonucleotide binding; is a anion binding
